Phenotype: fermentative metabolism: increased rate (acetic acid)
Species: Saccharomyces cerevisiae S288C
Database: Saccharomyces Genome Database phenotype annotations
Parent terms: is a fermentative metabolism: increased rate

Genes whose perturbation gives this phenotype (3):
- ELO1 (fatty acid elongase ELO1): overexpression, classical genetics PMID:27067354
- FPS1 (Fps1p): null, classical genetics PMID:27067354
- JJJ1 (Jjj1p): null, classical genetics PMID:27067354
